Unitary pseudogenes
Homo sapiens, HGNC gene groups

This group represents genes that are named as unitary pseudogenes. Unitary pseudogenes are a type of pseudogene that arises from the loss of function, rather than duplication or retrotransposition. These pseudogenes lack a functioning parent gene in the genome but have functional orthologs.

Identifier: HGNC group 3418

Members (305):
FUT2BP, CYMP, TAS2R12P, DMBT1L1, TRCG1P, C19orf48P, GNRHR2, ADAM3A, TAS2R62P, GUCY1B2, KRT43P, APONP, IQCF4P, TAAR3P, CHMP1B2P, GLYCAM1, H2BL1P, SULT1D1P, ADAM24P, TAAR7P, PRSS40A, ADAM6, SSPOP, ADGRF2P, H1-12P,
NUDT16L2P, ECMXP, PRSS52P, GKN3P, BTNL12P, OACYLP, PRORSD1P, SAA3P, SMBD1P, CPHL1P, OR52B3P, MGAT4FP, WFDC21P, REXO6P, SLC66A1LP, PFPLP, UOX, GFOD3P, SLC22A20P, H2BC2P, ART2P, PRSS59P, WDR87BP, H2AC9P, TRPC2,
H3C5P, THEM7P, AFG3L1P, OR52P2P, KRT223P, NAP1L6P, LOC105372156, LRRC78P, ADGRE4P, OR9K1P, DOC2GP, METTL21EP, CRYGFP, KLRA1P, LOC105370364, CYP2G1P, ACTL11P, SIRPB3P, PZP2P, GPR79P, VAMP9P, PRSS44P, CUTALP, CST13P, H1-9P,
PRSS40B, PRSS43P, EFCAB15P, TRIM80P, VN1R20P, CNKSR4P, ATP8B5P, COL6A4P2, GULOP, FSIP2LP, IFNNP, TMCO5B, VN1R6P, SPINT5P, CA15P2, TEDDM2P, CYP21A1P, TDH, OFCC1, H2BC16P, NT5ELP, TMEM277P, TTC39DP, TOPORSLP, TAAR4P,
TLR12P, CSN1S2BP, TMPRSS11CP, CDHR17P, BPIFB5P, SKINT1L, ACE3P, VN1R64P, TMPRSS11GP, NAPSB, OR52X1P, AOC4P, TMBIM7P, LYPD9P, VN1R66P, H2AQ1P, TUBA5P, AHSA2P, AOX3P, NPY6RP, FAM169BP, RHOG2P, ADAM5, ADAM1A, GPR141BP,
MBL1P, PFN5P, VN1R40P, SULT6B2P, TMED11P, TTC41P, ZNF663P, H2AC5P, H2BC27P, CUPIN1P, ARMCX7P, H2AL1MP, CSN1S2AP, LRRC77P, GUCY2GP, ZNF252P, PRSS29P, MROH4P, MS4A19P, SIGLEC24P, VN1R21P, OR11I1P, VN1R32P, VN1R33P, SDR16C6P,
CST12P, CCDC162P, KIF19BP, CRYZL2P, EGFEM1P, CASP16P, PRSS46P, THEMIS3P, C10orf88B, FMO6P, FNDC3CP, LY6G6E, THA1P, KRT89P, PTPN11BP, LPCAT2BP, POLR1HASP, CARM1LP, PTPRVP, SLC23A4P, NR1H5P, CDC50CP, HYAL6P, BPIFA4P, PRSS30P,
ACTE1P, CA15P3, CYP2AB1P, MAGEA13P, VN1R96P, GIMAP3P, SIGLEC17P, NCOA5LP, GGNBP1, VNN3P, WDR95P, ZPLD2P, ARB2BP, RNF4BP, SMPD5, AKAP17BP, SERHL, BPIFB9P, MROH3P, URAHP, CMAHP, MUPP, OLFM5P, AOX2P, CYCTP,
SERTAD4BP, NRADDP, KRT87P, VN1R38P, DBIL5P, OR51A10P, OASL2P, GPR166P, IRS3P, LDC1P, TSSK5P, SLC7A15P, SELENOOLP, KIF28P, CCR12P, NEPNP, GLRA4, GPR199P, CYP2T1P, CYP2AC1P, CETN4P, CD200LP, VN1R34P, CEACAM22P, SLC26A10P,
OR2R1P, TEDDM3P, STRA6LP, TEX56P, VN1R12P, GJA6P, H2AC2P, TEX21P, ABCC13, C22orf46P, OR2AT2P, TSSK1A, ATP6AP1L, KRT42P, CDHR18P, ABCA17P, MOXD2P, COL6A4P1, PDZPH1P, ZBED10P, VN1R11P, ART2BP, TMEM274P, DDX12P, TCAM1P,
MTMR9LP, CLEC4OP, COX8BP, MGAT4EP, SLC6A21P, MPTX1, BTNL10P, MT1L, OR52H2P, PDGFRL2P, PRSS42P, H2BC19P, HTR5BP, TM9SF5P, ZNF271P, FADS2B, CALR4P, FER1L4, KRT224P, GPR165P, OR55B1P, CTF2P, P2RY10BP, SLC68A2P, PRSS45P,
KRT90P, VN1R28P, KRT88P, ZPAXP, OR51R1P, CYP2F2P, CDIPTOSP, OR13E1P, GSTT3P, GTSF2P, KRT41P, ADAM1B, PGBP, LNX2BP, ARF2P, CCT8L1P, CSPG4BP, SLC19A4P, ACNATP, CYP1D1P, CA15P1, FBXL21P, H2BC20P, VINAC1P, CENPBD1P,
PCDHGB8P, CYP2C23P, VN2R6P, C3orf86P, H2AC10P
